# G29931IJ

Organism: Homo sapiens
Source: Enrichr library GlyGen Glycosylated Proteins 2022
Set type: proteins carrying a glycan
Resource: https://www.glygen.org/

Genes (77):
SDC2, COL18A1, AHSG, CX3CL1, CSN3, IL2, CREB3L3, PTPRC, ART3, PCSK1N, LAMP1, OGN, IFNA2, APOF, COL15A1, GYPC, GYPB, FAS, MUC5AC, APLP1, LAMP2, APOC3, HSPG2, IGFBP6, CGB3,
EPO, PODXL2, SERPINA5, TF, CSPG5, HPX, CD74, DLK1, SELPLG, PTPRN, DAG1, TNF, IGF2, TFPI, MUC7, CHGA, MUC2, PROC, SCG3, MMP9, SPOCK1, HAVCR2, PCSK1, SPARCL1, YIPF3,
PRRT3, HEG1, DKK3, IL18BP, TFRC, CD27, MFAP5, THPO, APOE, LPA, PRG4, SPN, GPR37L1, MUC5B, C3AR1, PIK3IP1, C4A, ZP3, HBEGF, GYPA, C7, PTGDS, CD14, VWF, CGA,
MUC1, MUC4
